Organism: Homo sapiens
Source: DGIdb

Targets (4):
- CYBB (cytochrome b-245 beta chain): inhibitor; GuideToPharmacology
- DUOX2 (dual oxidase 2): inhibitor; GuideToPharmacology
- NOX1 (NADPH oxidase 1): inhibitor; GuideToPharmacology
- NOX5 (NADPH oxidase 5): inhibitor; GuideToPharmacology

Compound: NSC 780521
